Organism: Mus musculus
Source: miEAA, KEGG mature

microRNAs (107):
mmu-let-7b-5p, mmu-miR-1192, mmu-miR-1193-3p, mmu-miR-1199-5p, mmu-miR-122-5p, mmu-miR-128-3p, mmu-miR-1306-5p, mmu-miR-133a-3p, mmu-miR-136-5p, mmu-miR-145a-5p, mmu-miR-146a-3p, mmu-miR-146a-5p, mmu-miR-146b-5p, mmu-miR-148a-3p, mmu-miR-148b-3p, mmu-miR-149-5p, mmu-miR-152-3p, mmu-miR-15a-5p, mmu-miR-188-5p, mmu-miR-1896, mmu-miR-1942, mmu-miR-1950, mmu-miR-1971, mmu-miR-1981-5p, mmu-miR-19b-3p,
mmu-miR-1a-3p, mmu-miR-205-5p, mmu-miR-2136, mmu-miR-218-5p, mmu-miR-219a-5p, mmu-miR-223-3p, mmu-miR-24-3p, mmu-miR-297a-5p, mmu-miR-297b-3p, mmu-miR-3065-5p, mmu-miR-3071-5p, mmu-miR-3074-5p, mmu-miR-3078-5p, mmu-miR-3082-5p, mmu-miR-3087-3p, mmu-miR-3097-3p, mmu-miR-3097-5p, mmu-miR-30e-5p, mmu-miR-3110-5p, mmu-miR-324-3p, mmu-miR-329-3p, mmu-miR-335-3p, mmu-miR-337-3p, mmu-miR-340-5p, mmu-miR-344d-3p,
mmu-miR-344e-3p, mmu-miR-3470a, mmu-miR-3470b, mmu-miR-3471, mmu-miR-34b-5p, mmu-miR-3572-3p, mmu-miR-362-3p, mmu-miR-362-5p, mmu-miR-381-3p, mmu-miR-3960, mmu-miR-410-3p, mmu-miR-411-5p, mmu-miR-425-5p, mmu-miR-466a-3p, mmu-miR-466d-3p, mmu-miR-466d-5p, mmu-miR-466e-3p, mmu-miR-466f, mmu-miR-466f-3p, mmu-miR-466i-3p, mmu-miR-466i-5p, mmu-miR-466k, mmu-miR-466l-5p, mmu-miR-466n-3p, mmu-miR-466q,
mmu-miR-467f, mmu-miR-467g, mmu-miR-495-3p, mmu-miR-5101, mmu-miR-5104, mmu-miR-5125, mmu-miR-532-5p, mmu-miR-539-3p, mmu-miR-541-5p, mmu-miR-669a-5p, mmu-miR-669b-5p, mmu-miR-669c-3p, mmu-miR-669c-5p, mmu-miR-669f-3p, mmu-miR-669f-5p, mmu-miR-669g, mmu-miR-669l-5p, mmu-miR-669m-3p, mmu-miR-669o-5p, mmu-miR-669p-5p, mmu-miR-694, mmu-miR-7013-3p, mmu-miR-7056-5p, mmu-miR-712-5p, mmu-miR-717,
mmu-miR-742-3p, mmu-miR-758-3p, mmu-miR-764-5p, mmu-miR-7663-3p, mmu-miR-7b-5p, mmu-miR-8103, mmu-miR-879-3p

microRNA set: Olfactory transduction
